GO term: glucose homeostasis
Species: Dictyostelium discoideum
Database: Gene Ontology annotations
Description: Any process involved in the maintenance of an internal steady state of glucose within an organism or cell.
Identifier: GO:0042593
Parent terms: is a carbohydrate homeostasis
Child terms with annotated genes: intracellular glucose homeostasis (5)
Aspect: biological process
Evidence codes: IBA biological aspect of ancestor; IEA electronic annotation; IMP mutant phenotype

Genes annotated directly (7):
- alrA (aldehyde reductase): involved in, IMP PMID:14551196
- cf50-2 (component of the counting factor complex): acts upstream of or within, IMP PMID:12912898 | involved in, IBA; IEA
- smlA (hypothetical protein): acts upstream of or within, IMP PMID:15643062
- cf50-1 (component of the counting factor complex): acts upstream of or within, IMP PMID:12912898 | involved in, IBA; IEA
- DDB_G0276439 (glycoside hydrolase family 25 protein): involved in, IBA; IEA
- cf45-1 (component of the counting factor complex): acts upstream of or within, IMP PMID:12912898 | involved in, IBA; IEA
- ctnA (component of the counting factor complex): involved in, IMP PMID:12912898

Further genes annotated to more specific terms (4):
- DDB_G0268786 (hypothetical protein)
- DDB_G0271904 (phosphoenolpyruvate carboxykinase)
- fhbA (hypothetical protein)
- fhbB (hypothetical protein)
